# regulation of cellular response to X-ray

Organism: Homo sapiens
Source: miEAA, miRPathDB GO Biological process mature

microRNAs (1):
- hsa-miR-29b-3p
